Compound: NPD-001
Species: Homo sapiens
Database: Probes & Drugs

Targets (11):
- PDE4D (phosphodiesterase 4D): biochemical pActivity 9.2
- DNMT3A (DNA methyltransferase 3 alpha): biochemical pActivity 4.86
- PDE11A (phosphodiesterase 11A): biochemical pActivity 5.7
- PDE8B (phosphodiesterase 8B): biochemical pActivity 5.4
- PDE10A (phosphodiesterase 10A): biochemical pActivity 6.3
- PDE2A (phosphodiesterase 2A): biochemical pActivity 5.2
- PDE4B (phosphodiesterase 4B): biochemical pActivity 9.25; cellular pActivity 9.2
- PDEB1: biochemical pActivity 8.4; cellular pActivity 8.4
- PDE7A (phosphodiesterase 7A): biochemical pActivity 5.5
- PDE5A (phosphodiesterase 5A): biochemical pActivity 5.7
- PDE1B (phosphodiesterase 1B): biochemical pActivity 5.4
